Organism: Drosophila melanogaster
Source: Gene Ontology annotations
Aspect: molecular function
Evidence codes: IBA biological aspect of ancestor; IEA electronic annotation; ISS sequence or structural similarity

Genes annotated directly (1):
- CG11050 (uncharacterized protein): enables, IEA; ISS; IBA

GO term: 5'-deoxynucleotidase activity
Catalysis of the reaction: a 2'-deoxyribonucleoside 5'-phosphate + H2O = a 2'-deoxyribonucleoside + phosphate.
Identifier: GO:0002953
Parent terms: is a 5'-nucleotidase activity
